increased sensitivity to induced cell death
Mus musculus (genes given as human orthologs), Harmonizome dataset MPO Gene-Phenotype Associations

decrease in the exposure level to an agent that is required to induce cessation of function at the cellular level (Mammalian Phenotype Ontology, MP_0008943)

Link: http://www.informatics.jax.org/searches/Phat.cgi?id=MP:0008943
Set type: phenotype
Association: gene-phenotype associations from phenotyping studies of knockout mice
Measurement: association by various assays depending on phenotype

Genes (139):
- AHSP (alpha hemoglobin stabilizing protein)
- AIFM1 (apoptosis inducing factor mitochondria associated 1)
- AKT1 (AKT serine/threonine kinase 1)
- APBB1 (amyloid beta precursor protein binding family B member 1)
- APEX1 (apurinic/apyrimidinic endodeoxyribonuclease 1)
- APEX2 (apurinic/apyrimidinic endodeoxyribonuclease 2)
- APPL1 (adaptor protein, phosphotyrosine interacting with PH domain and leucine zipper 1)
- ATF6 (activating transcription factor 6)
- ATF6B (activating transcription factor 6 beta)
- ATM (ATM serine/threonine kinase)
- ATMIN (ATM interactor)
- ATR (ATR checkpoint kinase)
- BAD (BCL2 associated agonist of cell death)
- BRCA1 (BRCA1 DNA repair associated)
- BRCA2 (BRCA2 DNA repair associated)
- CASP3 (caspase 3)
- CC2D1A (coiled-coil and C2 domain containing 1A)
- CCNG1 (cyclin G1)
- CCS (copper chaperone for superoxide dismutase)
- CDC25A (cell division cycle 25A)
- CDKN1A (cyclin dependent kinase inhibitor 1A)
- CHD2 (chromodomain helicase DNA binding protein 2)
- CLP1 (cleavage factor polyribonucleotide kinase subunit 1)
- COPS6 (COP9 signalosome subunit 6)
- CP (ceruloplasmin)
- CRADD (CARD and death domain containing adaptor protein)
- CREBBP (CREB binding lysine acetyltransferase)
- CRYBB2 (crystallin beta B2)
- CTH (cystathionine gamma-lyase)
- CUL4A (cullin 4A)
- DCLRE1C (DNA cross-link repair 1C)
- EEF1A2 (eukaryotic translation elongation factor 1 alpha 2)
- EIF2AK2 (eukaryotic translation initiation factor 2 alpha kinase 2)
- ELAVL1 (ELAV like RNA binding protein 1)
- ERCC1 (ERCC excision repair 1, endonuclease non-catalytic subunit)
- ERCC2 (ERCC excision repair 2, TFIIH core complex helicase subunit)
- ERCC3 (ERCC excision repair 3, TFIIH core complex helicase subunit)
- ERCC6 (ERCC excision repair 6, chromatin remodeling factor)
- ERCC8 (ERCC excision repair 8, CSA ubiquitin ligase complex subunit)
- FANCC (FA complementation group C)
- FANCD2 (FA complementation group D2)
- FEN1 (flap structure-specific endonuclease 1)
- FTH1 (ferritin heavy chain 1)
- GCLM (glutamate-cysteine ligase modifier subunit)
- GLRX (glutaredoxin)
- GPX1 (glutathione peroxidase 1)
- GPX7 (glutathione peroxidase 7)
- HIF1A (hypoxia inducible factor 1 subunit alpha)
- HMGN1 (high mobility group nucleosome binding domain 1)
- ING1 (inhibitor of growth family member 1)
- ITPRIP (inositol 1,4,5-trisphosphate receptor interacting protein)
- IVNS1ABP (influenza virus NS1A binding protein)
- JUND (JunD proto-oncogene, AP-1 transcription factor subunit)
- LIG4 (DNA ligase 4)
- MAPKAP1 (MAPK associated protein 1)
- MC1R (melanocortin 1 receptor)
- MCM8 (minichromosome maintenance 8 homologous recombination repair factor)
- MCM9 (minichromosome maintenance 9 homologous recombination repair factor)
- MCPH1 (microcephalin 1)
- MDC1 (mediator of DNA damage checkpoint 1)
- MDM2 (MDM2 proto-oncogene)
- MIR144 (microRNA 144)
- MIR451A (microRNA 451a)
- MRE11 (MRE11 double strand break repair nuclease)
- MTA1 (metastasis associated 1)
- MTF1 (metal regulatory transcription factor 1)
- MTFR1 (mitochondrial fission regulator 1)
- MUS81 (MUS81 structure-specific endonuclease subunit)
- MXD3 (MAX dimerization protein 3)
- NBN (nibrin)
- NFE2L2 (NFE2 like bZIP transcription factor 2)
- NHEJ1 (non-homologous end joining factor 1)
- NINJ1 (ninjurin 1)
- PAFAH2 (platelet activating factor acetylhydrolase 2)
- PARP14 (poly(ADP-ribose) polymerase family member 14)
- PARP2 (poly(ADP-ribose) polymerase 2)
- PAXIP1 (PAX interacting protein 1)
- PINK1 (PTEN induced kinase 1)
- PNP (purine nucleoside phosphorylase)
- POLB (DNA polymerase beta)
- POLK (DNA polymerase kappa)
- PRDX1 (peroxiredoxin 1)
- PRDX2 (peroxiredoxin 2)
- PRKDC (protein kinase, DNA-activated, catalytic subunit)
- PRKN (parkin RBR E3 ubiquitin protein ligase)
- PTGS1 (prostaglandin-endoperoxide synthase 1)
- RAD50 (RAD50 double strand break repair protein)
- RAD51 (RAD51 recombinase)
- RAD54B (RAD54 homolog B)
- RAD54L (RAD54 like)
- RAD9B (RAD9 checkpoint clamp component B)
- RAF1 (Raf-1 proto-oncogene, serine/threonine kinase)
- RASA1 (RAS p21 protein activator 1)
- REG1B (regenerating family member 1 beta)
- RGN (regucalcin)
- RIF1 (replication timing regulatory factor 1)
- RIT1 (Ras like without CAAX 1)
- RNF168 (ring finger protein 168)
- RNF7 (ring finger protein 7)
- RNF8 (ring finger protein 8)
- RO60 (Ro60, Y RNA binding protein)
- SESN2 (sestrin 2)
- SGO1 (shugoshin 1)
- SIRT1 (sirtuin 1)
- SIRT6 (sirtuin 6)
- SIRT7 (sirtuin 7)
- SLC1A1 (solute carrier family 1 member 1)
- SLC1A3 (solute carrier family 1 member 3)
- SLX1A (structure-specific endonuclease subunit SLX1A)
- SLX4 (SLX4 structure-specific endonuclease subunit)
- SMC1A (structural maintenance of chromosomes 1A)
- SOD2 (superoxide dismutase 2)
- STAT6 (signal transducer and activator of transcription 6)
- STC2 (stanniocalcin 2)
- SWAP70 (switching B cell complex subunit SWAP70)
- TIGAR (TP53 induced glycolysis regulatory phosphatase)
- TNFRSF1A (TNF receptor superfamily member 1A)
- TP53 (tumor protein p53)
- TP53BP1 (tumor protein p53 binding protein 1)
- TP73 (tumor protein p73)
- TPT1 (tumor protein, translationally-controlled 1)
- TRAF1 (TNF receptor associated factor 1)
- TRAF2 (TNF receptor associated factor 2)
- TRIP12 (thyroid hormone receptor interactor 12)
- TYR (tyrosinase)
- UIMC1 (ubiquitin interaction motif containing 1)
- UNG (uracil DNA glycosylase)
- USP4 (ubiquitin specific peptidase 4)
- USP47 (ubiquitin specific peptidase 47)
- VASN (vasorin)
- WRN (WRN RecQ like helicase)
- XIAP (X-linked inhibitor of apoptosis)
- XPA (XPA, DNA damage recognition and repair factor)
- XPC (XPC complex subunit, DNA damage recognition and repair factor)
- XRCC2 (X-ray repair cross complementing 2)
- XRCC4 (X-ray repair cross complementing 4)
- XRCC5 (X-ray repair cross complementing 5)
- XRCC6 (X-ray repair cross complementing 6)
- ZFP36 (ZFP36 zinc finger CCCH-type)
